Organism: Gallus gallus
Source: miEAA, GO Annotations indirect mature

microRNAs (1):
gga-miR-124a-3p

microRNA set: integrin complex (GO:0008305)
